Organism: Homo sapiens
Source: MSigDB 2026.2.Hs, WikiPathways

Members (66):
SRC, MYD88, ROCK1, EGFR, IKBKB, MMP7, MSR1, EZR, NCF1, CYCS, MAPK14, CDC42, NOS3, ALPL, MSN, MAPK1, PRKCD, STAT1, FOXO4, MAPK8, SP1, MMP14, AKT1, SHC1, IRAK4,
STAT5B, SOD1, PRKCA, AGER, CASP9, MMP2, PLA2G4A, RHOA, FOXO1, RELA, MMP13, JUN, SMAD2, PRKCB, CHUK, HIF1A, INS, STAT3, MAP2K1, CASP8, MAPK3, NFKBIA, INSR, NOS2, JAK2,
SMAD3, RAC1, STAT5A, CASP3, ATF2, DIAPH1, RAF1, NFKB1, INHBB, MMP9, DDOST, LGALS3, TIRAP, MAPK9, IRS1, PRKCZ

Set: WP_AGE_RAGE_PATHWAY
AGE RAGE pathway
Exact source: WP2324
